# Bronchitis, Chronic

Organism: Homo sapiens
Source: Harmonizome dataset CTD Gene-Disease Associations
Set type: disease
Association: gene-disease associations by manual literature curation
Measurement: association by literature curation

Genes (40):
- VEGFA (vascular endothelial growth factor A)
- NPY (neuropeptide Y)
- TNF (tumor necrosis factor)
- IL1B (interleukin 1 beta)
- CXCL8 (C-X-C motif chemokine ligand 8)
- CSF2 (colony stimulating factor 2)
- IFNG (interferon gamma)
- IL6 (interleukin 6)
- IL4 (interleukin 4)
- TP53 (tumor protein p53)
- IL10 (interleukin 10)
- CAT (catalase)
- IL2 (interleukin 2)
- CYP1A2 (cytochrome P450 family 1 subfamily A member 2)
- CYP3A4 (cytochrome P450 family 3 subfamily A member 4)
- FOS (Fos proto-oncogene, AP-1 transcription factor subunit)
- IL13 (interleukin 13)
- BCL2 (BCL2 apoptosis regulator)
- DUSP1 (dual specificity phosphatase 1)
- TH (tyrosine hydroxylase)
- ALB (albumin)
- CCL2 (C-C motif chemokine ligand 2)
- TGFB1 (transforming growth factor beta 1)
- ACHE (acetylcholinesterase (Yt blood group))
- HSPA4 (heat shock protein family A (Hsp70) member 4)
- GSTT1 (glutathione S-transferase theta 1)
- CCL11 (C-C motif chemokine ligand 11)
- ESR1 (estrogen receptor 1)
- NOS2 (nitric oxide synthase 2)
- HSPA5 (heat shock protein family A (Hsp70) member 5)
- GSTP1 (glutathione S-transferase pi 1)
- CASP3 (caspase 3)
- IL3 (interleukin 3)
- AR (androgen receptor)
- JUN (Jun proto-oncogene, AP-1 transcription factor subunit)
- GSR (glutathione-disulfide reductase)
- SOD2 (superoxide dismutase 2)
- CD44 (CD44 molecule (IN blood group))
- SLC18A2 (solute carrier family 18 member A2)
- BAX (BCL2 associated X, apoptosis regulator)

Link: http://ctdbase.org/detail.go?type=disease&acc=MESH:D029481
